GDF5 (Homo sapiens): relations recorded in curated interaction databases

GDF5 interacts with ACVR1 (BioGRID/HPRD) [PMID 8702914]; ACVR2A (BioGRID/HPRD) [PMID 8702914]; ACVR2B (BioGRID/HPRD) [PMID 8702914]; BMP2 (IntAct) [PMID 23850456]; BMP4 (IntAct) [PMID 23850456]; BMPR1A (IntAct/BioGRID/HPRD) [PMID 9525338, 11282024, 16127465, 19229295, 21543859]; BMPR1B (IntAct/BioGRID/HPRD) [PMID 9525338, 11282024, 16127465, 19229295]; BMPR2 (IntAct/BioGRID/HPRD) [PMID 9525338, 19229295]; CALML3 (IntAct/BioGRID) [PMID 28514442]; CALML5 (IntAct/BioGRID) [PMID 28514442, 33961781]; CHRDL2 (HPRD) [PMID 14660436]; CRABP2 (IntAct/BioGRID) [PMID 28514442, 33961781]; CRYAB (IntAct/BioGRID) [PMID 28514442, 33961781]; CTBP2 (BioGRID) [PMID 30585266]; DUSP14 (IntAct/BioGRID) [PMID 28514442, 33961781]; FABP4 (IntAct/BioGRID) [PMID 28514442, 33961781]; HTRA1 (HPRD) [PMID 14973287]; KPRP (IntAct/BioGRID) [PMID 28514442, 33961781]; LGALS7 (BioGRID) [PMID 33961781]; LGALS7B (BioGRID) [PMID 33961781]; LRRC15 (IntAct/BioGRID) [PMID 28514442, 33961781]; NOG (IntAct) [PMID 16127465]; PKP3 (IntAct/BioGRID) [PMID 28514442, 33961781]; PLCD1 (IntAct/BioGRID) [PMID 28514442, 33961781]; PSIP1 (IntAct/BioGRID) [PMID 30021884].
GDF5 interacts with RAB3IL1 (IntAct/BioGRID) [PMID 28514442, 33961781]; RAB3IP (IntAct/BioGRID) [PMID 28514442, 33961781]; RPS6KB2 (BioGRID) [PMID 25324306]; SELENBP1 (IntAct/BioGRID) [PMID 28514442, 33961781]; SERPINB13 (IntAct/BioGRID) [PMID 28514442, 33961781]; SERPINB2 (IntAct/BioGRID) [PMID 28514442, 33961781]; SERPINB5 (IntAct/BioGRID) [PMID 28514442, 33961781]; SERPINB7 (IntAct/BioGRID) [PMID 28514442, 33961781]; SNRK (IntAct/BioGRID) [PMID 28514442, 33961781]; TMEM102 (IntAct/BioGRID) [PMID 28514442, 33961781]; TRIM29 (BioGRID) [PMID 33961781]; VSIG8 (IntAct/BioGRID) [PMID 28514442, 33961781].